2'-deoxyadenosine deaminase activity
Bos taurus, Gene Ontology annotations

Catalysis of the reaction: 2'-deoxyadenosine + H+ + H2O = 2'-deoxyinosine + NH4+.

Identifier: GO:0046936
Synonyms: deoxyadenosine deaminase reaction
Parent terms: is a hydrolase activity, acting on carbon-nitrogen (but not peptide) bonds, in cyclic amidines; is a deaminase activity
Aspect: molecular function
Evidence codes: IEA electronic annotation; ISS sequence or structural similarity

Genes annotated directly (1):
- ADA (adenosine deaminase): enables, IEA; ISS
